Gene-disease associations from all sources, text mining included, DisGeNET
Organism: Homo sapiens

Transient Situational Disturbance: HDAC5
Transient Tic Disorder: DRD4, SLC6A3
Transient aminoaciduria: ALDOB
Transient bullous dermolysis of the newborn: COL7A1
Transient edema: IGF1R, INSR
Transient hemiparesis: CACNA1A, MMS
Transient hyperlipidemia: CPT1A
Transient hypertension of pregnancy: HP, NOS3
Transient hypogammaglobulinemia of infancy: FCGR3B, CCL2, TNF, TNFRSF13B, MIR141
Transient hypoparathyroidism: PTH, GDF1, RNH1, PPP1R13L, SHC3
Transient hypophosphatemia: CACNA1S, GABRA3, FAM111A, KCNJ18
Transient hypothyroxinemia: SERPINA7
Transient myocardial ischemia: C5AR1, NPY
Transient neonatal hyperparathyroidism: TRPV6
Transient neonatal hypothyroidism: GJA1
Transient neonatal renal tubular acidosis: CA1, CA2
Transient nephrotic syndrome: SLC35A2
Transient neurological symptoms: ATP1A2
Transient osteoporosis of hip: SMUG1
Transient psychosis: DRD2
Transient unilateral blurring of vision: ATP1A2, CACNA1A
Transitional atrioventricular canal defect: DES
Transitional cell carcinoma metastatic: ERBB2, TP53, VEGFA
Transitional cell carcinoma of kidney: PLK1
Transitional cell dysplasia: CD44, CISH, CTNNB1, FGFR3, TP53
Transitional cell papilloma, benign: SOX10, GDF15
Transitory tachypnea of newborn: MBL2, PTGS2, PRPH2, TST, TTN
Transthyretin cardiac amyloidosis: TTR, DPYD, RBP4
Transthyretin related familial amyloid cardiomyopathy: TTR
Transverse vaginal septum: MKKS, TP63
Trapezoidal distal femoral condyles: PHEX
Trauma and Stressor Related Disorders: ENPEP, ADIPOQ
Traumatic epistaxis: BET1
Traumatic rhabdomyolysis: MB
Traumatic spondylopathy: IGFBP7, SFPQ, APH1A
Traumatic synovitis: SCD5
Traumatic ulcerative granuloma with stromal eosinophilia: TNFRSF8
Treatment-Induced Anemia: ITPA, EPO, HLA-B, IFNA1, IFNA13
Trembling: CARD16
Tremor by anatomical site: PPP2R2B
